Organism: Drosophila melanogaster
Source: Gene Ontology annotations
Aspect: biological process
Evidence codes: IBA biological aspect of ancestor; IEA electronic annotation; IMP mutant phenotype

Genes annotated directly (7):
- Bruce (BIR repeat containing ubiquitin-conjugating enzyme): involved in, IEA
- cindr (CIN85 and CD2AP related): involved in, IMP PMID:20451383
- Cp110 (Centriolar coiled coil protein 110kDa): involved in, IEA
- fbl (fumble): involved in, IMP PMID:11238410
- scra (scraps): involved in, IMP PMID:15496454
- sti (sticky): involved in, IMP PMID:18245345
- tum (tumbleweed): involved in, IMP PMID:16280552

Genes annotated directly: involved in, IBA (4):
aurA, aurB, nuf, Sptz

Further genes annotated to more specific terms (4):
Cdc14, CG15564, Gorab, mir-8

GO term: regulation of cytokinesis
Any process that modulates the frequency, rate or extent of the division of the cytoplasm of a cell and its separation into two daughter cells.
Identifier: GO:0032465
Synonyms: regulation of cell cycle cytokinesis
Parent terms: is a regulation of cell cycle process; is a regulation of cell division
Regulates: regulates cytokinesis
Child terms with annotated genes: negative regulation of cytokinesis (1); positive regulation of cytokinesis (3); regulation of mitotic cytokinesis (1)
